Phenotype: macrophage
Species: Danio rerio
Database: ZFIN single-gene phenotypes, by affected structure or process
Description: A mononuclear phagocyte present in variety of tissues, typically differentiated from monocytes, capable of phagocytosing a variety of extracellular particulate material, including immune complexes, microorganisms, and dead cells.
Identifier: ZFA:0009141
Synonyms: histiocyte
Parent terms: is a mononuclear phagocyte; is a professional antigen presenting cell; part of immune system
Child terms with annotated genes: microglial cell (34)
Aspect: zebrafish anatomy

Genes whose perturbation gives this phenotype (159):
- ackr5: (increased amount) ackr5<bns289/bns289>; ump2Tg ZDB-PUB-200825-9
- apoc2 (apolipoprotein C2): (lipid increased amount) apoc2<sd38/sd38>; gl22Tg ZDB-PUB-150606-8
- arhgef7b: (phagocytosis increased occurrence) arhgef7b<m292/m292>; gl23Tg; i114Tg ZDB-PUB-181127-78
- arsa: (myeloid leukocyte migration process quality) w200Tg + MO1-arsa (AB) ZDB-PUB-160326-2; (lysosome accumulation macrophage) w200Tg + MO1-arsa (AB) ZDB-PUB-160326-2; (myeloid leukocyte migration decreased process quality) w200Tg + MO1-arsa (AB) ZDB-PUB-160326-2; 1 more
- bcl6aa: (decreased amount) bcl6aa<mdu21/+>; gl22Tg ZDB-PUB-221118-17; (decreased amount) bcl6aa<mdu21/mdu21>; gl22Tg ZDB-PUB-221118-17; (decreased amount) gl22Tg + MO3-bcl6aa ZDB-PUB-221118-17
- ccnb1: (decreased distribution) ccnb1<tu21/tu21> ZDB-PUB-190402-8
- cebpa (CCAAT enhancer binding protein alpha): (absent) cebpa<sm4a/sm4a> ZDB-PUB-161025-44; (absent) cebpa<sm4b/sm4b> ZDB-PUB-161025-44; (absent) cebpa<hkz7/hkz7> ZDB-PUB-161025-44; 1 more
- cftr: (decreased amount) cftr<scu102/scu102> ZDB-PUB-210506-7
- csf1ra: (decreased amount) csf1ra<j4blue/j4blue>; w200Tg ZDB-PUB-150711-2; (decreased speed) csf1ra<j4blue/j4blue>; w200Tg ZDB-PUB-150711-2; (spherical) csf1ra<j4blue/j4blue>; w200Tg ZDB-PUB-150711-2; 1 more
- csf1rb: (decreased amount) csf1rb<re01/re01>; gl22Tg; sd5Tg ZDB-PUB-201212-14
- csf3r: (increased amount) gl22Tg + MO3-csf3r ZDB-PUB-150402-5; (decreased amount) nz50Tg + MO3-csf3r ZDB-PUB-120605-2
- csrnp1a: (decreased amount) i114Tg + MO1-csrnp1a ZDB-PUB-130125-16
- ctsl.1: (myeloid leukocyte migration process quality) w200Tg + MO1-ctsl.1 (AB) ZDB-PUB-160326-2; (myeloid leukocyte migration decreased process quality) w200Tg + MO1-ctsl.1 (AB) ZDB-PUB-160326-2; (morphology) w200Tg + MO1-ctsl.1 (AB) ZDB-PUB-160326-2; 1 more
- cxcr3.3 (chemokine (C-X-C motif) receptor 3, tandem duplicate 3): (increased speed) cxcr3.3<ibl50/ibl50>; ump2Tg (AB/TL) ZDB-PUB-190919-9
- dnaaf19: (decreased amount) dnaaf19<tn222a/tn222a>; w200Tg ZDB-PUB-210525-14; (decreased amount) dnaaf19<tn222a/tn222a> ZDB-PUB-210525-14
- dre-mir-462: (increased distribution) WT + MO1-dre-mir-462 ZDB-PUB-181127-30
- dre-mir-731: (increased distribution) WT + MO1-dre-mir-731 ZDB-PUB-181127-30
- etv6: (decreased amount) WT + MO2-etv6 ZDB-PUB-141005-5; (decreased amount) WT + MO1-etv6 ZDB-PUB-141005-5
- fam76b: (increased amount) fam76b<zf4124/zf4124> (TU) ZDB-PUB-231015-70
- fbxo5 (F-box protein 5): (decreased amount) fbxo5<ti245/ti245> ZDB-PUB-090526-27
- flcn: (spatial pattern) flcn<st127/st127>; gl22Tg/gl22Tg ZDB-PUB-220901-6
- gba1: (endocytic recycling decreased occurrence) AB + MO3-gba1 ZDB-PUB-160326-2; (morphology) w200Tg + MO3-gba1 (AB) ZDB-PUB-160326-2; (myeloid leukocyte migration decreased process quality) w200Tg + MO3-gba1 (AB) ZDB-PUB-160326-2; 3 more
- hexa: (lysosome accumulation macrophage) w200Tg + MO1-hexa (AB) ZDB-PUB-160326-2; (morphology) w200Tg + MO1-hexa (AB) ZDB-PUB-160326-2; (myeloid leukocyte migration process quality) w200Tg + MO1-hexa (AB) ZDB-PUB-160326-2; 1 more
- irf2bp2b: (increased distribution) irf2bp2b<zf3145/zf3145> ZDB-PUB-190528-1; (increased amount) irf2bp2b<zf3145/zf3145> ZDB-PUB-190528-1; (increased amount) irf2bp2b<zf3145/zf3145>; gl22Tg ZDB-PUB-190528-1
- irf4a: (increased distribution) WT + MO1-irf4a ZDB-PUB-150825-50
- irf8: (absent) irf8<st95/st95> ZDB-PUB-150124-3; (decreased amount) w200Tg + MO1-irf8 ZDB-PUB-150711-2; (increased amount) irf8<hkz26/hkz26>; hkz015tTg/hkz015tTg ZDB-PUB-161215-22; 13 more
- ism1: (decreased amount) i114Tg + MO3-ism1 ZDB-PUB-180515-11
- jam3b (junctional adhesion molecule 3b): (decreased distribution) jam3b<sa37/sa37> ZDB-PUB-191220-3
- linc-tr: (decreased amount) gl23Tg + MO2-linc-tr ZDB-PUB-140410-20
- ltv1 (LTV1 ribosome biogenesis factor): (decreased amount) ltv1<swu54/swu54> (TU) ZDB-PUB-211026-10
- mafbb: (decreased amount) mafbb<zf3556/zf3556>; gl23Tg (AB) ZDB-PUB-210407-42
- mfap4.2: (decreased amount) mfap4.2<imb5/imb5>; gl22Tg/gl22Tg ZDB-PUB-200719-10; (increased amount) mfap4.2<imb5/imb5> ZDB-PUB-200719-10; (decreased amount) mfap4.2<imb5/imb5> ZDB-PUB-200719-10
- mir146a: (decreased amount) WT + MO2-mir146a ZDB-PUB-110713-30; (decreased amount) WT + MO1-mir146a ZDB-PUB-110713-30
- mtor: (mitochondrion decreased amount) mtor<fh178/fh178>; w200Tg/w200Tg ZDB-PUB-220920-7
- ncor1: (decreased amount) WT + MO1-ncor1 + MO4-tp53 ZDB-PUB-140827-8; (decreased amount) WT + MO1-ncor1 ZDB-PUB-140827-8
- ncor2: (decreased amount) WT + MO2-ncor2 ZDB-PUB-140827-8; (decreased amount) WT + MO2-ncor2 + MO4-tp53 ZDB-PUB-140827-8
- nelfa: (decreased distribution) AB + MO1-nelfa ZDB-PUB-220413-14
- nelfb: (decreased distribution) nelfb<zf3621/zf3621> (AB) ZDB-PUB-220413-14; (decreased distribution) AB + MO1-nelfb ZDB-PUB-220413-14
- nelfe: (decreased distribution) AB + MO1-nelfe ZDB-PUB-220413-14
- noc3l: (mislocalised) noc3l<hi1019Tg/hi1019Tg> ZDB-PUB-090106-2
- pdcd11: (increased amount) pdcd11<zf3478/zf3478>; gl22Tg ZDB-PUB-200728-20; (decreased amount) pdcd11<zf3478/zf3478> ZDB-PUB-200728-20; (increased amount) pdcd11<zf3478/zf3478> ZDB-PUB-200728-20
- ptenb: (decreased amount) WT + MO1-ptenb ZDB-PUB-100408-31
- racgap1: (decreased amount) racgap1<ta52a/ta52a> ZDB-PUB-160625-7; (decreased distribution) racgap1<ta52a/ta52a> ZDB-PUB-160625-7
- rigi: (decreased distribution) AB + MO2-rigi ZDB-PUB-220520-14; (decreased amount) AB + MO2-rigi ZDB-PUB-220520-14
- rraga: (activation of immune response decreased process quality) rraga<st77/st77>; gl22Tg/gl22Tg ZDB-PUB-220901-6; (chemotaxis decreased process quality) rraga<st77/st77>; gl22Tg/gl22Tg ZDB-PUB-220901-6; (lysosomal enzyme production involved in inflammatory response increased rate) rraga<st77/st77>; gl22Tg/gl22Tg ZDB-PUB-220901-6; 3 more
- runx1: (increased amount) runx1<hg1/hg1> ZDB-PUB-161025-44; (increased amount) runx1<hg1/hg1> ZDB-PUB-120412-13
- slc2a1a: (phagocytosis decreased occurrence) gl22Tg + MO1-slc2a1a ZDB-PUB-190606-9
- slc37a2: (decreased amount) slc37a2<t30913> (TU) ZDB-PUB-060606-1; (decreased amount) slc37a2<t30301> (TU) ZDB-PUB-060606-1
- slc7a7: (decreased amount) slc7a7<t30713> (TU) ZDB-PUB-060606-1
- smad1: (decreased amount) WT + MO3-smad1 ZDB-PUB-140410-10
- smad9: (decreased amount) WT + MO1-smad9 ZDB-PUB-140410-10
- smyd5: (increased amount) WT + MO2-smyd5 ZDB-PUB-160706-4; (increased amount) WT + MO3-smyd5 ZDB-PUB-160706-4; (increased amount) WT + CRISPR1-smyd5 ZDB-PUB-160706-4
- snapc1b: (increased amount) snapc1b<fh111/fh111> (AB) ZDB-PUB-160326-2; (apoptotic body accumulation macrophage lysosome) snapc1b<fh111/fh111>; w200Tg (AB) ZDB-PUB-160326-2; (myeloid leukocyte migration decreased process quality) snapc1b<fh111/fh111>; w200Tg (AB) ZDB-PUB-160326-2; 3 more
- socs1a: (increased amount) WT + MO1-socs1a ZDB-PUB-110425-8
- spag6: (decreased amount) spag6<ci1013/ci1013> ZDB-PUB-210525-14
- spi1b: (absent) ump2Tg + MO2-spi1b + MO3-spi1b ZDB-PUB-150919-4; (decreased amount) spi1b<hkz24/hkz24> ZDB-PUB-161215-22; (decreased amount) WT + MO1-spi1b ZDB-PUB-130624-1; 3 more
- spi2: (decreased amount) spi2<hkz58/hkz58>; hkz015tTg/hkz015tTg ZDB-PUB-221001-3; (decreased amount) spi2<hkz58/hkz58> ZDB-PUB-221001-3
- spint1a: (mislocalised) spint1a<hi2217Tg/hi2217Tg> (AB) ZDB-PUB-070924-4
- tbx16: (decreased amount) tbx16<b104/b104> ZDB-PUB-130909-3
- tnfaip3: (increased amount) tnfaip3<dgi4/dgi4>; vcc7Tg ZDB-PUB-201120-49
- trim33 (tripartite motif containing 33): (aggregated) trim33<t30813/t30813>; i114Tg; ump2Tg ZDB-PUB-170721-7; (decreased amount) trim33<t30813> (TU) ZDB-PUB-060606-1
- trim35-28 (tripartite motif containing 35-28): (cell death increased occurrence) trim35-28<hkz12/hkz12>; hkz032tTg ZDB-PUB-200514-1; (cell projection retracted) trim35-28<hkz12/hkz12>; hkz015tTg ZDB-PUB-200514-1; (increased volume) trim35-28<hkz12/hkz12>; hkz015tTg ZDB-PUB-200514-1; 3 more
- uhrf1: (increased amount) uhrf1<hi272Tg/hi272Tg>; gl23Tg ZDB-PUB-170713-9
- unm_sm1276: (abnormal) unm_sm1276<sm1276/sm1276> ZDB-PUB-121010-26
- unm_sm28: (abnormal) unm_sm28<sm28/sm28> ZDB-PUB-121010-26
- unm_sm335: (abnormal) unm_sm335<sm335/sm335> ZDB-PUB-121010-26
- unm_sm421: (abnormal) unm_sm421<sm421/sm421> ZDB-PUB-121010-26
- unm_sm600: (abnormal) unm_sm600<sm600/sm600> ZDB-PUB-121010-26
- unm_t30134: (decreased amount) unm_t30134<t30134> (TU) ZDB-PUB-060606-1
- unm_t30135: (decreased amount) unm_t30135<t30135> (TU) ZDB-PUB-060606-1
- unm_t30167: (decreased amount) unm_t30167<t30167> (TU) ZDB-PUB-060606-1
- unm_t30168: (decreased amount) unm_t30168<t30168> (TU) ZDB-PUB-060606-1
- unm_t30169: (decreased amount) unm_t30169<t30169> (TU) ZDB-PUB-060606-1
- unm_t30196: (decreased amount) unm_t30196<t30196> (TU) ZDB-PUB-060606-1
- unm_t30197: (decreased amount) unm_t30197<t30197> (TU) ZDB-PUB-060606-1
- unm_t30199: (decreased amount) unm_t30199<t30199> (TU) ZDB-PUB-060606-1
- unm_t30200: (decreased amount) unm_t30200<t30200> (TU) ZDB-PUB-060606-1
- unm_t30201: (absent) unm_t30201<t30201> (TU) ZDB-PUB-060606-1
- unm_t30258: (increased amount) unm_t30258<t30258> (TU) ZDB-PUB-060606-1
- unm_t30259: (increased amount) unm_t30259<t30259> (TU) ZDB-PUB-060606-1
- unm_t30260: (decreased amount) unm_t30260<t30260> (TU) ZDB-PUB-060606-1
- unm_t30261: (irregular spatial pattern) unm_t30261<t30261> (TU) ZDB-PUB-060606-1
- unm_t30262: (decreased amount) unm_t30262<t30262> (TU) ZDB-PUB-060606-1
- unm_t30263: (increased amount) unm_t30263<t30263> (TU) ZDB-PUB-060606-1
- unm_t30264: (increased amount) unm_t30264<t30264> (TU) ZDB-PUB-060606-1
- unm_t30265: (decreased amount) unm_t30265<t30265> (TU) ZDB-PUB-060606-1
- unm_t30267: (decreased amount) unm_t30267<t30267> (TU) ZDB-PUB-060606-1
- unm_t30268: (increased amount) unm_t30268<t30268> (TU) ZDB-PUB-060606-1
- unm_t30291: (increased amount) unm_t30291<t30291> (TU) ZDB-PUB-060606-1
- unm_t30299: (decreased amount) unm_t30299<t30299> (TU) ZDB-PUB-060606-1
- unm_t30300: (decreased amount) unm_t30300<t30300> (TU) ZDB-PUB-060606-1
- unm_t30328: (decreased amount) unm_t30328<t30328> (TU) ZDB-PUB-060606-1
- unm_t30329: (decreased amount) unm_t30329<t30329> (TU) ZDB-PUB-060606-1
- unm_t30330: (decreased amount) unm_t30330<t30330> (TU) ZDB-PUB-060606-1
- unm_t30331: (increased amount) unm_t30331<t30331> (TU) ZDB-PUB-060606-1
- unm_t30334: (increased amount) unm_t30334<t30334> (TU) ZDB-PUB-060606-1
- unm_t30335: (decreased amount) unm_t30335<t30335> (TU) ZDB-PUB-060606-1
- unm_t30336: (decreased amount) unm_t30336<t30336> (TU) ZDB-PUB-060606-1
- unm_t30337: (absent) unm_t30337<t30337> (TU) ZDB-PUB-060606-1
- unm_t30375: (increased amount) unm_t30375<t30375> (TU) ZDB-PUB-060606-1
- unm_t30376: (decreased amount) unm_t30376<t30376> (TU) ZDB-PUB-060606-1
- unm_t30426: (decreased amount) unm_t30426<t30426> (TU) ZDB-PUB-060606-1
- unm_t30427: (decreased amount) unm_t30427<t30427> (TU) ZDB-PUB-060606-1
- unm_t30428: (decreased amount) unm_t30428<t30428> (TU) ZDB-PUB-060606-1
- unm_t30429: (increased amount) unm_t30429<t30429> (TU) ZDB-PUB-060606-1
- unm_t30430: (increased amount) unm_t30430<t30430> (TU) ZDB-PUB-060606-1
- unm_t30490: (decreased amount) unm_t30490<t30490> (TU) ZDB-PUB-060606-1
- unm_t30491: (decreased amount) unm_t30491<t30491> (TU) ZDB-PUB-060606-1
- unm_t30492: (necrotic) unm_t30492<t30492> (TU) ZDB-PUB-060606-1
- unm_t30494: (decreased amount) unm_t30494<t30494> (TU) ZDB-PUB-060606-1
- unm_t30497: (decreased amount) unm_t30497<t30497> (TU) ZDB-PUB-060606-1
- unm_t30498: (absent) unm_t30498<t30498> (TU) ZDB-PUB-060606-1
- unm_t30501: (decreased amount) unm_t30501<t30501> (TU) ZDB-PUB-060606-1
- unm_t30502: (increased amount) unm_t30502<t30502> (TU) ZDB-PUB-060606-1
- unm_t30503: (decreased amount) unm_t30503<t30503> (TU) ZDB-PUB-060606-1
- unm_t30559: (increased amount) unm_t30559<t30559> (TU) ZDB-PUB-060606-1
- unm_t30560: (absent) unm_t30560<t30560> (TU) ZDB-PUB-060606-1
- unm_t30561: (increased amount) unm_t30561<t30561> (TU) ZDB-PUB-060606-1
- unm_t30562: (decreased amount) unm_t30562<t30562> (TU) ZDB-PUB-060606-1
- unm_t30563: (decreased amount) unm_t30563<t30563> (TU) ZDB-PUB-060606-1
- unm_t30595: (decreased amount) unm_t30595<t30595> (TU) ZDB-PUB-060606-1
- unm_t30596: (increased amount) unm_t30596<t30596> (TU) ZDB-PUB-060606-1
- unm_t30656: (increased amount) unm_t30656<t30656> (TU) ZDB-PUB-060606-1
- unm_t30657: (increased amount) unm_t30657<t30657> (TU) ZDB-PUB-060606-1
- unm_t30658: (increased amount) unm_t30658<t30658> (TU) ZDB-PUB-060606-1
- unm_t30659: (absent) unm_t30659<t30659> (TU) ZDB-PUB-060606-1
- unm_t30660: (increased amount) unm_t30660<t30660> (TU) ZDB-PUB-060606-1
- unm_t30709: (decreased amount) unm_t30709<t30709> (TU) ZDB-PUB-060606-1
- unm_t30710: (absent) unm_t30710<t30710> (TU) ZDB-PUB-060606-1
- unm_t30711: (decreased amount) unm_t30711<t30711> (TU) ZDB-PUB-060606-1
- unm_t30712: (decreased amount) unm_t30712<t30712> (TU) ZDB-PUB-060606-1
- unm_t30714: (increased amount) unm_t30714<t30714> (TU) ZDB-PUB-060606-1
- unm_t30782: (increased amount) unm_t30782<t30782> (TU) ZDB-PUB-060606-1
- unm_t30814: (increased amount) unm_t30814<t30814> (TU) ZDB-PUB-060606-1
- unm_t30847: (increased amount) unm_t30847<t30847> (TU) ZDB-PUB-060606-1
- unm_t30849: (decreased amount) unm_t30849<t30849> (TU) ZDB-PUB-060606-1
- unm_t30850: (increased amount) unm_t30850<t30850> (TU) ZDB-PUB-060606-1
- unm_t30884: (decreased amount) unm_t30884<t30884> (TU) ZDB-PUB-060606-1
- unm_t30886: (decreased amount) unm_t30886<t30886> (TU) ZDB-PUB-060606-1
- unm_t30887: (increased amount) unm_t30887<t30887> (TU) ZDB-PUB-060606-1
- unm_t30888: (decreased amount) unm_t30888<t30888> (TU) ZDB-PUB-060606-1
- unm_t30909: (increased amount) unm_t30909<t30909> (TU) ZDB-PUB-060606-1
- unm_t30912: (increased amount) unm_t30912<t30912> (TU) ZDB-PUB-060606-1
- unm_t30956: (increased amount) unm_t30956<t30956> (TU) ZDB-PUB-060606-1
- unm_t30957: (decreased amount) unm_t30957<t30957> (TU) ZDB-PUB-060606-1
- unm_t30958: (decreased amount) unm_t30958<t30958> (TU) ZDB-PUB-060606-1
- unm_t30960: (increased amount) unm_t30960<t30960> (TU) ZDB-PUB-060606-1
- unm_t31070: (increased amount) unm_t31070<t31070> (TU) ZDB-PUB-060606-1
- unm_t31071: (increased amount) unm_t31071<t31071> (TU) ZDB-PUB-060606-1
- unm_t31072: (absent) unm_t31072<t31072> (TU) ZDB-PUB-060606-1
- unm_t31073: (increased amount) unm_t31073<t31073> (TU) ZDB-PUB-060606-1
- unm_t31074: (increased amount) unm_t31074<t31074> (TU) ZDB-PUB-060606-1
- unm_t31145: (increased amount) unm_t31145<t31145> (TU) ZDB-PUB-060606-1
- unm_t31147: (increased amount) unm_t31147<t31147> (TU) ZDB-PUB-060606-1
- unm_t31149: (increased amount) unm_t31149<t31149> (TU) ZDB-PUB-060606-1
- unm_t31151: (decreased amount) unm_t31151<t31151> (TU) ZDB-PUB-060606-1
- vhl: (increased amount) vhl<hu2081/+>; vhl<hu2117/+> ZDB-PUB-090324-15
- vps39: (vesicle variant shape) vps39<t20290/t20290> ZDB-PUB-071219-18; (vesicle increased size) vps39<t20290/t20290> ZDB-PUB-071219-18
- xpr1b: (has fewer parts of type macrophage cell projection) xpr1b<st87/st87>; nz117Tg ZDB-PUB-140917-11

Further genes annotated to more specific terms (25):
gpr137ba, lrrk2, hexb, dock8, gch1, vps41, mcoln1a, csf1a, eif2b3, il34, il1b, hcst, npc2.1, clcn7, eif2b5, arrb1, rnaset2, alox5ap, nlrc3l, npc1, vps16, mrc1b, havcr1, sgsh, clec16a
